Organism: Macaca mulatta
Source: Gene Ontology annotations
Aspect: biological process
Evidence codes: IEA electronic annotation

Genes annotated directly: involved in, IEA (4):
- IGFBPL1 (insulin like growth factor binding protein like 1)
- NOTCH1 (notch receptor 1)
- NOTCH2 (notch receptor 2)
- TXNIP (thioredoxin interacting protein)

GO term: cellular response to tumor cell
Any process that results in a change in state or activity of a cell (in terms of movement, secretion, enzyme production, gene expression, etc.) as a result of a stimulus from a tumor cell.
Identifier: GO:0071228
Parent terms: is a response to tumor cell; is a cellular response to biotic stimulus
